microRNA set: Csnk1g1
Species: Mus musculus
Database: miEAA, miRTarBase mature

microRNAs (14):
- mmu-miR-124-3p
- mmu-miR-448-5p
- mmu-miR-181a-5p
- mmu-miR-1195
- mmu-miR-24-3p
- mmu-miR-697
- mmu-miR-129-5p
- mmu-miR-3098-5p
- mmu-miR-7b-5p
- mmu-miR-342-5p
- mmu-miR-3089-5p
- mmu-miR-1199-5p
- mmu-miR-30e-5p
- mmu-miR-340-5p
